# Burning Sensation

Organism: Homo sapiens
Source: Harmonizome dataset DisGeNET Gene-Phenotype Associations
Set type: phenotype
Association: gene-phenotype associations curated from genetic association studies
Measurement: genetic association by data aggregation from genome-wide association and other genetic association studies

Genes (28):
- NID2 (nidogen 2)
- SLCO6A1 (solute carrier organic anion transporter family member 6A1)
- TNFRSF9 (TNF receptor superfamily member 9)
- PPARA (peroxisome proliferator activated receptor alpha)
- POMC (proopiomelanocortin)
- TRPA1 (transient receptor potential cation channel subfamily A member 1)
- TRIM21 (tripartite motif containing 21)
- LCN2 (lipocalin 2)
- PML (PML nuclear body scaffold)
- PTEN (phosphatase and tensin homolog)
- TRPV1 (transient receptor potential cation channel subfamily V member 1)
- PHLDA2 (pleckstrin homology like domain family A member 2)
- AQP10 (aquaporin 10)
- CALR (calreticulin)
- SNAI1 (snail family transcriptional repressor 1)
- GEM (GTP binding protein overexpressed in skeletal muscle)
- PRB1 (proline rich protein BstNI subfamily 1)
- GSTK1 (glutathione S-transferase kappa 1)
- EGFR (epidermal growth factor receptor)
- MUC1 (mucin 1, cell surface associated)
- ACTB (actin beta)
- FLVCR1 (FLVCR choline and heme transporter 1)
- TNF (tumor necrosis factor)
- APOE (apolipoprotein E)
- APTX (aprataxin)
- BAAT (bile acid-CoA:amino acid N-acyltransferase)
- PI3 (peptidase inhibitor 3)
- TRPV3 (transient receptor potential cation channel subfamily V member 3)

Link: https://www.disgenet.org/browser/0/1/0/C0085624
